Organism: Homo sapiens
Source: Enrichr library Elsevier Pathway Collection
Set type: genes taking part in a curated pathway
Resource: http://www.transgene.ru/disease-pathways/

Genes (37):
- MEF2C (myocyte enhancer factor 2C)
- GNA13 (G protein subunit alpha 13)
- PTPRR (protein tyrosine phosphatase receptor type R)
- MEF2A (myocyte enhancer factor 2A)
- PML (PML nuclear body scaffold)
- NTRK1 (neurotrophic receptor tyrosine kinase 1)
- GJA1 (gap junction protein alpha 1)
- WNK1 (WNK lysine deficient protein kinase 1)
- TRAF6 (TNF receptor associated factor 6)
- RCAN1 (regulator of calcineurin 1)
- EGF (epidermal growth factor)
- NR4A1 (nuclear receptor subfamily 4 group A member 1)
- MEF2D (myocyte enhancer factor 2D)
- MYC (MYC proto-oncogene, bHLH transcription factor)
- CSF3 (colony stimulating factor 3)
- MAPK7 (mitogen-activated protein kinase 7)
- SGK1 (serum/glucocorticoid regulated kinase 1)
- SH2D2A (SH2 domain containing 2A)
- MAP3K3 (mitogen-activated protein kinase kinase kinase 3)
- MYOD1 (myogenic differentiation 1)
- ELK4 (ETS transcription factor ELK4)
- ETS1 (ETS proto-oncogene 1, transcription factor)
- PTK2 (protein tyrosine kinase 2)
- RPS6KA3 (ribosomal protein S6 kinase A3)
- NFE2L2 (NFE2 like bZIP transcription factor 2)
- GNAQ (G protein subunit alpha q)
- FOSL1 (FOS like 1, AP-1 transcription factor subunit)
- NEUROG1 (neurogenin 1)
- MAP3K8 (mitogen-activated protein kinase kinase kinase 8)
- CTF1 (cardiotrophin 1)
- SRC (SRC proto-oncogene, non-receptor tyrosine kinase)
- FOS (Fos proto-oncogene, AP-1 transcription factor subunit)
- CREB1 (cAMP responsive element binding protein 1)
- GAB1 (GRB2 associated binding protein 1)
- MAP3K2 (mitogen-activated protein kinase kinase kinase 2)
- MAP2K5 (mitogen-activated protein kinase kinase 5)
- NGF (nerve growth factor)

Set: ERK5/MAPK7 Signaling
